microRNA set: ACCGCCC
Species: Gallus gallus
Database: miEAA, miRBase Seed family mature

microRNAs (1):
gga-miR-7477-3p
